Organism: Rattus norvegicus
Source: Rat Genome Database disease ontology annotations
Evidence codes: ISO sequence orthology

Genes annotated directly (1):
- Ifng (interferon gamma): ISO PMID:15832292

Disease: Corneal Perforation
A puncture or hole through the CORNEAL STROMA resulting from various diseases or trauma.
Identifier: DOID:9006941
Synonyms: Corneal Perforations
Parent terms: is a Corneal Injuries
